# GO0008203 cholesterol metabolic process

Organism: Mus musculus
Source: miEAA, miRWalk GO mature

microRNAs (29):
mmu-let-7b-5p, mmu-miR-223-3p, mmu-miR-541-5p, mmu-miR-16-5p, mmu-miR-122-5p, mmu-miR-758-3p, mmu-miR-301b-3p, mmu-miR-33-5p, mmu-miR-29c-3p, mmu-miR-17-5p, mmu-miR-297a-5p, mmu-miR-24-3p, mmu-miR-135a-5p, mmu-miR-7b-5p, mmu-miR-124-3p, mmu-miR-425-5p, mmu-miR-29a-3p, mmu-miR-15a-5p, mmu-miR-362-5p, mmu-miR-26a-5p, mmu-miR-30e-5p, mmu-miR-181a-5p, mmu-miR-9-5p, mmu-miR-340-5p, mmu-miR-324-3p,
mmu-miR-29b-3p, mmu-miR-19b-3p, mmu-miR-20a-5p, mmu-miR-149-5p
